Organism: Homo sapiens
Source: Enrichr library DisGeNET
Set type: genes associated with a disease
Resource: https://www.disgenet.org

Genes (130):
- A1CF (APOBEC1 complementation factor)
- ABCA1 (ATP binding cassette subfamily A member 1)
- ABCB1 (ATP binding cassette subfamily B member 1)
- ABCC3 (ATP binding cassette subfamily C member 3)
- ACE (angiotensin I converting enzyme)
- ANGPT1 (angiopoietin 1)
- ANKRD55 (ankyrin repeat domain 55)
- ANXA11 (annexin A11)
- ASIP (agouti signaling protein)
- ASPA (aspartoacylase)
- ASPM (assembly factor for spindle microtubules)
- ATG5 (autophagy related 5)
- BW35
- C3 (complement C3)
- CALCR (calcitonin receptor)
- CCL17 (C-C motif chemokine ligand 17)
- CCL2 (C-C motif chemokine ligand 2)
- CCL20 (C-C motif chemokine ligand 20)
- CCL22 (C-C motif chemokine ligand 22)
- CCL5 (C-C motif chemokine ligand 5)
- CCN6 (cellular communication network factor 6)
- CCR4 (C-C motif chemokine receptor 4)
- CCR5 (C-C motif chemokine receptor 5)
- CCR7 (C-C motif chemokine receptor 7)
- CD14 (CD14 molecule)
- CD226 (CD226 molecule)
- CD247 (CD247 molecule)
- CDR3 (Cerebellar degeneration-related autoantigen-3)
- CLEC16A (C-type lectin domain containing 16A)
- CRYGD (crystallin gamma D)
- CSF2 (colony stimulating factor 2)
- CTLA4 (cytotoxic T-lymphocyte associated protein 4)
- CXCL10 (C-X-C motif chemokine ligand 10)
- CXCL16 (C-X-C motif chemokine ligand 16)
- CXCL8 (C-X-C motif chemokine ligand 8)
- CXCR3 (C-X-C motif chemokine receptor 3)
- CXCR4 (C-X-C motif chemokine receptor 4)
- CXCR6 (C-X-C motif chemokine receptor 6)
- DCLRE1C (DNA cross-link repair 1C)
- DDR1 (discoidin domain receptor tyrosine kinase 1)
- DEK (DEK proto-oncogene)
- ENG (endoglin)
- ERAP1 (endoplasmic reticulum aminopeptidase 1)
- FAS (Fas cell surface death receptor)
- FCGR3A (Fc gamma receptor IIIa)
- FCGR3B (Fc gamma receptor IIIb)
- FCRL3 (Fc receptor like 3)
- FLNB (filamin B)
- FOXP3 (forkhead box P3)
- FUT7 (fucosyltransferase 7)
- HDAC9 (histone deacetylase 9)
- HLA-A (major histocompatibility complex, class I, A)
- HLA-C (major histocompatibility complex, class I, C)
- HLA-DPB1 (major histocompatibility complex, class II, DP beta 1)
- HLA-DQA1 (major histocompatibility complex, class II, DQ alpha 1)
- HLA-DRB1 (major histocompatibility complex, class II, DR beta 1)
- HLA-DRB3 (major histocompatibility complex, class II, DR beta 3)
- HMGB1 (high mobility group box 1)
- HMGB1P5 (high mobility group box 1 pseudogene 5)
- HMGB2 (high mobility group box 2)
- HMGN2 (high mobility group nucleosomal binding domain 2)
- HSPA14 (heat shock protein family A (Hsp70) member 14)
- HSPD1 (heat shock protein family D (Hsp60) member 1)
- HYAL1 (hyaluronidase 1)
- IFNG (interferon gamma)
- IL10 (interleukin 10)
- IL13 (interleukin 13)
- IL15 (interleukin 15)
- IL18 (interleukin 18)
- IL1A (interleukin 1 alpha)
- IL1B (interleukin 1 beta)
- IL1RN (interleukin 1 receptor antagonist)
- IL2 (interleukin 2)
- IL23R (interleukin 23 receptor)
- IL2RA (interleukin 2 receptor subunit alpha)
- IL2RB (interleukin 2 receptor subunit beta)
- IL32 (interleukin 32)
- IL4 (interleukin 4)
- IL6 (interleukin 6)
- IRF1 (interferon regulatory factor 1)
- IRF5 (interferon regulatory factor 5)
- ISG20 (interferon stimulated exonuclease gene 20)
- LACC1 (laccase domain multifunctional purine nucleosidase 1)
- LINC00328 (long independently transcribed non-coding RNA 328)
- LPP (LIM domain containing preferred translocation partner in lipoma)
- LRBA (LPS responsive beige-like anchor protein)
- LTA (lymphotoxin alpha)
- MBL2 (mannose binding lectin 2)
- MIF (macrophage migration inhibitory factor)
- MMP1 (matrix metallopeptidase 1)
- MTHFR (methylenetetrahydrofolate reductase)
- NAA25 (N-alpha-acetyltransferase 25, NatB auxiliary subunit)
- NCAM1 (neural cell adhesion molecule 1)
- NDEL1 (nudE neurodevelopment protein 1 like 1)
- NGF (nerve growth factor)
- NLRP3 (NLR family pyrin domain containing 3)
- NXF1 (nuclear RNA export factor 1)
- PSMB8 (proteasome 20S subunit beta 8)
- PSMB9 (proteasome 20S subunit beta 9)
- PTPN2 (protein tyrosine phosphatase non-receptor type 2)
- PTPN22 (protein tyrosine phosphatase non-receptor type 22)
- PTX3 (pentraxin 3)
- RBM45 (RNA binding motif protein 45)
- RBP3 (retinol binding protein 3)
- ROPN1L (rhophilin associated tail protein 1 like)
- SAG (S-antigen visual arrestin)
- SEC14L2 (SEC14 like lipid binding 2)
- SELE (selectin E)
- SELP (selectin P)
- SLC11A1 (solute carrier family 11 member 1)
- SPP1 (secreted phosphoprotein 1)
- STAT4 (signal transducer and activator of transcription 4)
- SUMO4 (small ubiquitin like modifier 4)
- TAPBP (TAP binding protein)
- TLR4 (toll like receptor 4)
- TNF (tumor necrosis factor)
- TNFRSF11A (TNF receptor superfamily member 11a)
- TNFRSF11B (TNF receptor superfamily member 11b)
- TNFRSF1B (TNF receptor superfamily member 1B)
- TP53 (tumor protein p53)
- TRAF1 (TNF receptor associated factor 1)
- TRBV20OR9-2 (T cell receptor beta variable 20/OR9-2 (non-functional))
- TREM1 (triggering receptor expressed on myeloid cells 1)
- TYK2 (tyrosine kinase 2)
- USO1 (USO1 vesicle transport factor)
- VDR (vitamin D receptor)
- VEGFA (vascular endothelial growth factor A)
- VIL1 (villin 1)
- VIM (vimentin)
- VTCN1 (V-set domain containing T cell activation inhibitor 1)

Set: Juvenile rheumatoid arthritis
